Organism: Saccharomyces cerevisiae
Source: YeastEnrichr library WikiPathways 2018
Set type: genes taking part in a curated pathway

Genes (19):
- AIM10 (putative proline--tRNA ligase AIM10)
- ALA1 (alanine--tRNA ligase)
- CDC60 (leucine--tRNA ligase CDC60)
- CRS1 (cysteine--tRNA ligase)
- DED81 (asparagine--tRNA ligase DED81)
- DPS1 (aspartate--tRNA ligase DPS1)
- FRS1 (phenylalanine--tRNA ligase subunit beta)
- FRS2 (phenylalanine--tRNA ligase subunit alpha)
- GLN4 (glutamine--tRNA ligase)
- GRS2 (putative glycine--tRNA ligase)
- GUS1 (glutamate--tRNA ligase GUS1)
- ILS1 (isoleucine--tRNA ligase ILS1)
- KRS1 (lysine--tRNA ligase KRS1)
- MES1 (methionine--tRNA ligase MES1)
- SES1 (serine--tRNA ligase SES1)
- THS1 (threonine--tRNA ligase THS1)
- TYS1 (tyrosine--tRNA ligase TYS1)
- WRS1 (tryptophan--tRNA ligase WRS1)
- YDR341C (arginine--tRNA ligase)

Gene list: Cytoplasmic tRNA Synthetases WP219
